microRNA set: sodium ion transmembrane transport
Species: Homo sapiens
Database: miEAA, miRPathDB GO Biological process mature

microRNAs (1):
- hsa-miR-21-5p
